Gene list: lifestyle
Species: Homo sapiens
Database: Harmonizome dataset GeneRIF Biological Term Annotations
Set type: biological term
Association: gene-biological term associations from literature-supported statements describing functions of genes
Measurement: association by literature curation

Genes (67):
ABCB1, ACE, ADIPOQ, ADRB3, AGT, AGXT, AHSG, AMH, APC, APLN, APOA1, APOA5, APOB, APOBR, APOE, BDNF, BRCA1, BRCA2, CALCR, CETP, CRP, CYP1A2, DRD2, ENPP1, ESR1,
FTO, GHRL, GHSR, GIP, GYPA, IGF1, IGFBP3, IL1B, IL6, IL6R, INSIG2, KLRK1, LCT, LDLR, LEP, LIPE, MC4R, MCHR1, MLH1, MSTN, MTHFR, MTNR1B, NAMPT, NAT2, NOTCH3,
OLR1, PHACTR1, PLIN4, PON1, PPARD, PPARG, PPARGC1A, PYY, RARRES2, SDCCAG8, SERPINE1, SH2B1, SHBG, SOD2, SORT1, TCF7L2, TP53
